Organism: Candida albicans SC5314
Source: Gene Ontology annotations
Aspect: molecular function
Evidence codes: IBA biological aspect of ancestor

Genes annotated directly (3):
- CAALFM_C407210WA (uncharacterized protein): enables, IBA
- ESA1: enables, IBA
- SAS3 (Sas3p): enables, IBA

Further genes annotated to more specific terms (18):
ACT1, ARP4, EAF3, EAF6, EAF7, EPL1, GCN5, HAT1, HAT2, NAT4, NBN1, NGS1, RTT109, SAS2, SWC4, TRA1, VID21, YAF9

GO term: histone acetyltransferase activity
Catalysis of the reaction: L-lysyl-[histone] + acetyl-CoA = N6-acetyl-L-lysyl-[histone] + CoA + H+.
Identifier: GO:0004402
Synonyms: histone acetylase activity; histone lysine acetyltransferase activity
Parent terms: is a protein-lysine-acetyltransferase activity; is a histone modifying activity
Child terms with annotated genes: histone H3 acetyltransferase activity (4); histone H4 acetyltransferase activity (17); histone H2A acetyltransferase activity (1)
